Organism: Homo sapiens
Source: Gene Ontology annotations
Aspect: biological process
Evidence codes: IBA biological aspect of ancestor; IMP mutant phenotype

Genes annotated directly (3):
- MAFG (MAF bZIP transcription factor G): involved in, IBA
- MAFF (MAF bZIP transcription factor F): involved in, IBA
- KLF7 (KLF transcription factor 7): involved in, IMP PMID:28916725

Further genes annotated to more specific terms (50):
- COPS3 (COP9 signalosome subunit 3)
- MACROH2A2 (macroH2A.2 histone)
- GDF3 (growth differentiation factor 3)
- ERRFI1 (ERBB receptor feedback inhibitor 1)
- ABCA12 (ATP binding cassette subfamily A member 12)
- HOXA7 (homeobox A7)
- IL20 (interleukin 20)
- SHOC2 (SHOC2 leucine rich repeat scaffold protein)
- BMP4 (bone morphogenetic protein 4)
- SGPP1 (sphingosine-1-phosphate phosphatase 1)
- MACROH2A1 (macroH2A.1 histone)
- PKP1 (plakophilin 1)
- KRT15 (keratin 15)
- REG3A (regenerating family member 3 alpha)
- SULT2B1 (sulfotransferase family 2B member 1)
- CYP27B1 (cytochrome P450 family 27 subfamily B member 1)
- SFN (stratifin)
- SRSF6 (serine and arginine rich splicing factor 6)
- NUMA1 (nuclear mitotic apparatus protein 1)
- OVOL3 (ovo like zinc finger 3)
- PRKCH (protein kinase C eta)
- FOXC1 (forkhead box C1)
- SFRP4 (secreted frizzled related protein 4)
- SPRR5 (small proline rich protein 5)
- KRT14 (keratin 14)
- AQP3 (aquaporin 3 (Gill blood group))
- ROCK2 (Rho associated coiled-coil containing protein kinase 2)
- ESRP1 (epithelial splicing regulatory protein 1)
- NCOA3 (nuclear receptor coactivator 3)
- DSP (desmoplakin)
- EXTL3 (exostosin like glycosyltransferase 3)
- ZBED2 (zinc finger BED-type containing 2)
- MED1 (mediator complex subunit 1)
- TRIM16 (tripartite motif containing 16)
- DSG1 (desmoglein 1)
- OVOL2 (ovo like zinc finger 2)
- KDF1 (keratinocyte differentiation factor 1)
- KRT84 (keratin 84)
- ZFP36 (ZFP36 zinc finger CCCH-type)
- KRT36 (keratin 36)
- ZFP36L1 (ZFP36 like 1 zinc finger CCCH-type)
- ETV4 (ETS variant transcription factor 4)
- MIR125B1 (microRNA 125b-1)
- ALOX15B (arachidonate 15-lipoxygenase type B)
- DLL1 (delta like canonical Notch ligand 1)
- VDR (vitamin D receptor)
- NME2 (NME/NM23 nucleoside diphosphate kinase 2)
- REG3G (regenerating family member 3 gamma)
- ROCK1 (Rho associated coiled-coil containing protein kinase 1)
- ERBIN (erbb2 interacting protein)

GO term: regulation of epidermal cell differentiation
Any process that modulates the frequency, rate or extent of epidermal cell differentiation.
Identifier: GO:0045604
Parent terms: is a regulation of epithelial cell differentiation; is a regulation of epidermis development
Regulates: regulates epidermal cell differentiation
Child terms with annotated genes: negative regulation of epidermal cell differentiation (10); positive regulation of epidermal cell differentiation (27); regulation of inner ear auditory receptor cell differentiation (1); regulation of keratinocyte differentiation (43)
